MEDRYSONE
Homo sapiens, Probes & Drugs

Targets (6):
- AR (androgen receptor): biochemical pActivity 6.59
- ESRRA (estrogen related receptor alpha): modulator
- ESRRB (estrogen related receptor beta): modulator
- ESRRG (estrogen related receptor gamma): modulator
- NR3C1 (nuclear receptor subfamily 3 group C member 1): agonist; biochemical pActivity 8.3; drug target
- PGR (progesterone receptor): biochemical pActivity 8.57
